Organism: Mus musculus
Source: Enrichr library MGI Mammalian Phenotype 2017
Set type: genes associated with a phenotype

Genes (19):
Cacna1a, Camk2a, Cav1, Cnr1, Cntf, Cst3, Entpd1, F2rl1, Faim2, Gsn, Hspa1b, Il10, Ndrg4, Neil3, Nfe2l2, Notch3, Ptger2, Slc8a3, Stip1

Gene set: MP:0006060 increased cerebral infarction size
